Organism: Homo sapiens
Source: CellMarker 2.0
Tissue: Cortex
Condition: normal

Marker genes (6):
- CALB2 (calbindin 2): experiment (PMID 34675437)
- GAD1 (glutamate decarboxylase 1): experiment (PMID 34675437)
- GAD2 (glutamate decarboxylase 2): experiment (PMID 34675437)
- DLX5 (distal-less homeobox 5): experiment (PMID 34675437)
- DLX2 (distal-less homeobox 2): experiment (PMID 34675437)
- SCGN (secretagogin, EF-hand calcium binding protein): experiment (PMID 34675437)

Cell type: Interneuron, Cortex
Cell Ontology: CL:0000099
Papers: Human ALS/FTD brain organoid slice cultures display distinct early astrocyte and targetable neuronal pathology. Nature neuroscience 2021 (PMID 34675437)
